Gene set: INTS3
Species: Homo sapiens
Database: Harmonizome dataset Pathway Commons Protein-Protein Interactions
Description: integrator complex subunit 3. INTS3 is a subunit of the Integrator complex, which associates with the C-terminal domain of RNA polymerase II large subunit (POLR2A; MIM 180660) and mediates 3-prime end processing of small nuclear RNAs U1 (RNU1; MIM 180680) and U2 (RNU2; MIM 180690) (Baillat et al., 2005 [PubMed 16239144]). INTS3 is also a subunit of single-stranded DNA (ssDNA)-binding complexes involved in the maintenance of genome stability (Huang et al., 2009) [PubMed 19683501].[supplied by OMIM, Feb 2010] (NCBI Entrez Gene Database, 65123)
Link: http://www.ncbi.nlm.nih.gov/gene/65123
Set type: interacting protein
Association: protein-protein associations from low-throughput or high-throughput protein-protein interaction data
Measurement: association by data aggregation

Genes (976):
A1CF, ABCF1, ABCF3, ACADS, ACIN1, ACTB, ACTL6A, ACTR1A, ACTR2, ADGRF5, ADNP, AFG2A, AFG2B, AFG3L2, AGPAT5, AHCTF1, AHNAK, AKAP8, ALB, ALKBH5, ALPI, ALYREF, AMMECR1L, ANAPC1, ANAPC15,
ANAPC2, ANAPC7, ANLN, ANXA11, ANXA7, AP1B1, AP3B1, APBB1IP, API5, APP, AQR, ARAP1, ARCN1, ARF4, ARF5, ARFGEF2, ARFIP1, ARGLU1, ARHGEF1, ARHGEF2, ARID1A, ASXL1, ATAD3A, ATM, ATP1A1,
ATP2A2, ATR, ATRX, AURKA, AURKB, BABAM1, BAZ1A, BCAS2, BCL7C, BCLAF1, BID, BLM, BRD2, BRD4, BRD7, BRD8, BRIX1, BTAF1, BUB1, BUB1B, BUB3, BZW1, BZW2, C19orf53, C1orf35,
C1QBP, C8orf33, CALD1, CALU, CAMSAP3, CAND1, CAPG, CAPRIN1, CAPZA1, CARD10, CCDC28A, CCDC88C, CCDC9, CCNB1, CCNB3, CCNG1, CCNT1, CCT2, CCT3, CCT4, CCT5, CCT6A, CCT7, CCT8, CDC16,
CDC20, CDC23, CDC27, CDC5L, CDC73, CDK1, CDK12, CDK3, CDK9, CDKN2AIP, CEBPZ, CHD1L, CHD3, CHD4, CHD7, CHD8, CHEK1, CHERP, CIRBP, CKAP5, CLASP1, CLINT1, CLIP4, CLP1, CNOT1,
CNOT10, CNOT12, CNOT3, CNOT8, COPA, COPB1, COPB2, COPG1, COPG2, COPS3, COPS5, COPS6, CPNE3, CPSF1, CPSF2, CPSF3, CPSF4, CPSF7, CPT1A, CSDE1, CSE1L, CSK, CSNK2A2, CSTF3, CTDP1,
CTNNA1, CTNNB1, CTNND1, CTTN, CUL1, CWC15, CYREN, DAZAP1, DCTN1, DCTN2, DDB1, DDX1, DDX17, DDX19A, DDX19B, DDX21, DDX23, DDX39A, DDX39B, DDX3X, DDX41, DDX42, DDX46, DDX47, DDX5,
DDX55, DDX6, DENND6B, DEPDC7, DEXI, DHCR7, DHX15, DHX33, DHX8, DHX9, DIAPH1, DIAPH3, DIDO1, DIS3, DMAP1, DNAJA1, DNAJC13, DNAJC8, DNM1L, DNM2, DOCK1, DOCK2, DOCK5, DOCK8, DPF2,
DRAP1, DRG1, DSP, DTYMK, DUS3L, DUX3, DYNC1H1, DYNC1I1, DYNC1LI1, DYNC1LI2, E2F3, EBAG9, EBNA1BP2, ECT2, EDC4, EED, EEF1A1, EEFSEC, EFTUD2, EHD1, EHD4, EHHADH, EHMT1, EIF1AY, EIF2B4,
EIF2D, EIF2S1, EIF2S2, EIF2S3, EIF3B, EIF3E, EIF3G, EIF3H, EIF3I, EIF3L, EIF4A1, EIF4A2, EIF4A3, EIF4G2, EIF4H, EIF5B, ELAVL1, ELF2, ELOF1, ELP1, EMG1, ENAH, ENOX2, EPB41L3, EPB41L4A,
EPPK1, EPS8L2, ERAL1, ERCC1, ERCC6L, ETF1, ETV6, EWSR1, EXOC1, EXOC2, EXOC3, EXOC4, EXOC5, EXOC7, EXOSC10, EXOSC4, EXOSC6, EXOSC7, EXOSC9, FAF1, FANCD2, FANCI, FASN, FASTKD2, FBL,
FEN1, FERMT1, FGF12, FHOD1, FIP1L1, FOS, FUBP1, FUS, FYTTD1, G3BP1, G3BP2, GAPDH, GARIN6, GATAD2A, GATAD2B, GCC1, GCN1, GEMIN4, GEMIN6, GLIPR2, GMPS, GNA14, GNAS, GNB3, GOLGB1,
GPAM, GPD2, GPS2, GSDME, GSPT1, GTF2I, GTF3C1, GTF3C2, GTF3C3, GTF3C4, GTF3C5, GTPBP1, GTPBP2, GTPBP4, GULP1, HADHA, HAUS7, HBS1L, HDAC1, HDAC2, HDLBP, HELLS, HIC2, HIP1R, HIRA,
HLTF, HMGB2, HMGN3, HNRNPA0, HNRNPA1, HNRNPA2B1, HNRNPA3, HNRNPAB, HNRNPC, HNRNPD, HNRNPDL, HNRNPF, HNRNPH1, HNRNPK, HNRNPL, HNRNPLL, HNRNPM, HNRNPR, HNRNPU, HRAS, HSP90AA1, HSP90AB1, HSP90B1, HSPA12A, HSPA1B,
HSPA5, HSPA6, HSPA8, HSPA9, HSPB1, HSPD1, HTATSF1, HUWE1, HYCC2, IFRD2, IGF2BP1, IGF2BP2, IGF2BP3, IK, ILF2, ILF3, ILK, IMMT, IMPA1, INIP, INTS1, INTS10, INTS11, INTS12, INTS13,
INTS14, INTS15, INTS2, INTS4, INTS5, INTS6, INTS6L, INTS7, INTS8, INTS9, IPO5, IPO7, IPO9, IPPK, IQGAP1, ITGB1, ITPK1, KANSL1, KANSL2, KAT2A, KDM1A, KDM4D, KHDRBS1, KIF11, KIF21A,
KIF27, KIF2C, KIF4A, KIFBP, KLF3, KMT2D, KNL1, KPNA1, KPNA2, KPNB1, KRT1, KRT14, KRT9, KTI12, L3MBTL3, LAS1L, LBR, LDLRAP1, LENG9, LIG3, LIMS1, LMNA, LMO7, LRPPRC, LRRC1,
LRRC40, LRRC47, LRWD1, LSM14A, LUC7L2, LYZ, MACF1, MAD1L1, MAGED2, MAGEE2, MAP2, MAP2K2, MAP2K3, MAP2K4, MAP2K7, MAP4, MAP7, MAPKAPK3, MAPKAPK5, MARK2, MATR3, MBD3, MDN1, MED12, MED12L,
MED16, MED4, MELK, METTL13, MLH1, MLKL, MORF4L1, MORF4L2, MPG, MPP2, MRE11, MRPS23, MSH2, MSH6, MSL3, MTA2, MTA3, MTREX, MVP, MYBBP1A, MYH9, MYO15B, MYO1B, MYO1C, MYO6,
NABP1, NABP2, NACC1, NAIF1, NAT10, NBN, NCAPD2, NCAPG, NCAPH, NCBP3, NCOR1, NCOR2, NDC80, NDUFS1, NELFB, NELFCD, NF1, NFIC, NFKB1, NFKB2, NIBAN2, NIPBL, NOC2L, NOL7, NOLC1,
NONO, NOP16, NOPCHAP1, NOTCH3, NPLOC4, NPM1, NR2C2, NR2F2, NR2F6, NR4A1, NRF1, NRG1, NSF, NSUN5, NUCLEOLIN, NUDC, NUDT21, NUF2, NUMA1, NUP107, NUP153, NUP155, NUP205, NUP37, NUP93,
NUP98, NXF1, OLA1, ORC2, ORC3, OTUD6B, OXSR1, PABPC1, PABPN1, PAK1, PAK4, PARP1, PARP4, PARVA, PARVB, PAXIP1, PBRM1, PCBP1, PCBP2, PCF11, PCLO, PCNT, PDAP1, PDCD6IP, PDLIM7,
PECR, PEG10, PELO, PELP1, PFKM, PFKP, PGAP1, PHGDH, PICALM, PIK3R4, PIN4, PKN2, PKP3, PLEC, PLK1, PLRG1, PMM1, PNN, POGZ, POLB, POLD1, POLDIP3, POLE, POLG, POLR1C,
POLR2A, POLR2B, POLR2C, POLR2D, POLR2E, POLR2G, POLR2H, POLR2J, POLR3C, POLR3D, POLR3E, POLRMT, PPARG, PPFIA1, PPM1D, PPP1CA, PPP2CB, PPP2R1A, PPP2R1B, PPP2R3B, PRCC, PRKAG1, PRKDC, PRP4K, PRPF19,
PRPF3, PRPF40A, PRPF6, PRPF8, PRR15, PSMC1, PSMC2, PSMC3, PSMC4, PSMC5, PSMC6, PSMD1, PSMD11, PSMD12, PSMD13, PSMD2, PSMD3, PSMD4, PSPC1, PSTPIP2, PTBP1, PTBP2, PTBP3, PUF60, PUM1,
PUM2, PURA, PWP1, RAB13, RABEPK, RACGAP1, RAD18, RAD21, RAD50, RAD51AP1, RAE1, RALY, RANBP2, RANGAP1, RAVER1, RB1, RBBP4, RBBP5, RBBP7, RBM10, RBM14, RBM15, RBM17, RBM3, RBM39,
RBM4, RBM45, RBM7, RBMX, RBSN, RCOR1, RFC1, RFC2, RFC3, RFC4, RFC5, RFX1, RFX5, RHOT1, RHOT2, RIF1, RING1, RIOK1, RNASEH1, RNF130, RNF17, RNF2, RNF32-DT, RNMT, ROCK2,
RPA1, RPA2, RPA3, RPAP2, RPL12, RPL13, RPL17, RPL19, RPL22, RPL23, RPL23A, RPL24, RPL26, RPL29, RPL3, RPL30, RPL31, RPL35, RPL36, RPL38, RPL39L, RPL4, RPL7A, RPL8, RPLP0,
RPS10, RPS11, RPS13, RPS14, RPS18, RPS19, RPS23, RPS24, RPS25, RPS26, RPS27L, RPS28, RPS3, RPS3A, RPS4X, RPS4Y2, RPS6, RPS6KA4, RPS6KB2, RPS7, RPS8, RTCB, RTRAF, RUVBL1, RUVBL2,
RXRB, SART1, SART3, SCAF8, SCD, SCRIB, SCYL2, SEC23A, SEC23B, SEC24C, SEC31B, SEC61A1, SEH1L, SENP3, SEPTIN7, SEPTIN9, SERBP1, SERTAD1, SETX, SF3A1, SF3A2, SF3A3, SF3B1, SF3B2, SF3B3,
SF3B4, SFI1, SFMBT1, SFPQ, SHC1, SHMT2, SHOC2, SHROOM3, SIN3A, SLAIN2, SLC16A3, SLC25A10, SLC25A3, SLC25A4, SLC25A5, SLC25A6, SLC27A4, SLC2A1, SLIRP, SMARCA1, SMARCA2, SMARCA5, SMARCAD1, SMARCAL1, SMARCB1,
SMARCC1, SMARCC2, SMARCD1, SMARCE1, SMC1A, SMC2, SMC3, SMC4, SMCHD1, SMN2, SMPD4, SNAPC4, SND1, SNRNP200, SNRNP40, SNRNP70, SNRPA, SNRPA1, SNRPB2, SNRPD1, SNRPD3, SNRPE, SNUPN, SNW1, SNX12,
SNX2, SOX2, SP1, SPACA9, SPANXN4, SPATS2L, SPC24, SPEN, SPRR4, SPTAN1, SPTBN1, SQSTM1, SREK1, SRP14, SRP19, SRP54, SRP68, SRP72, SRP9, SRRM1, SRRM2, SRSF1, SRSF11, SRSF2, SRSF3,
SRSF4, SRSF5, SRSF6, SRSF7, SRSF9, SSUH2, STAB1, STAG1, STAG2, STAT3, STK24, STRAP, STT3A, SUB1, SUGT1, SUMO1, SUMO2, SUN2, SUPT16H, SUPV3L1, SYMPK, SYNCRIP, TAF12, TAF15, TAF5L,
TAF9, TANC2, TAOK1, TARDBP, TBC1D22B, TBL1XR1, TCERG1, TCF7L2, TCP1, TECR, TERF1, TFAM, TFRC, THAP1, THOC1, THOC2, THRAP3, TIAL1, TLN1, TLN2, TMA7, TMEM252, TMEM33, TMOD3, TMPO,
TNFAIP2, TNPO1, TNXB, TOX4, TPR, TPX2, TRA2B, TRAP1, TRIM21, TRIM23, TRIM25, TRIM28, TRIM44, TRIP12, TRIP13, TRMT1L, TRRAP, TRUB1, TSG101, TSLIG3B, TTK, TTLL7, TUBA1C, TUBA3E, TUBA4A,
TUBB, TUBB1, TUBB3, TUBB4B, TUBG1, TUBGCP2, TUBGCP3, TUBGCP4, TUFM, TWF1, U2AF1, U2AF2, U2SURP, UBA5, UBA52, UBC, UBD, UBE2M, UBE2N, UBE2Q1, UBE2S, UBL4A, UBN1, UCHL5, UMPS,
UNC45A, UPF1, UPF2, USO1, USP10, USP24, USP39, USP48, VASP, VCY, VIM, VPS33A, VPS33B, VPS36, VPS51, VRK1, WAPL, WDR18, WDR33, WDR5, WIZ, WRN, WRNIP1, XPO5, XPO6,
XRCC1, XRCC5, XRCC6, XRN2, YBX3, YEATS4, YLPM1, YTHDC2, YTHDF1, YTHDF2, YWHAE, YY1, ZBED4, ZBTB7C, ZC2HC1A, ZC3H11A, ZC3H15, ZC3HC1, ZMYND8, ZNF148, ZNF239, ZNF300, ZNF326, ZNF592, ZNF638,
ZNF687
